# abdominal aortic aneurysm

Organism: Homo sapiens
Source: Alliance of Genome Resources disease annotations
Evidence codes: IAGP association of genotype and phenotype; IDA direct assay; IEA electronic annotation; IEP expression pattern

An aortic aneurysm that is located in the abdominal aorta.

Associated genes (54):
- ACE (angiotensin I converting enzyme): implicated via orthology, IEA based on Ace (Rno)
- ADM (adrenomedullin): marker, IEP PMID:16524566
- AHCY (adenosylhomocysteinase): implicated, IAGP PMID:18635682
- APOE (apolipoprotein E): implicated, IAGP PMID:10848855
- CASP3 (caspase 3): marker via orthology, IEA based on Casp3 (Rno)
- CCL2 (C-C motif chemokine ligand 2): marker via orthology, IEA based on Ccl2 (Rno)
- CRP (C-reactive protein): marker, IEP PMID:30004237
- CSF2 (colony stimulating factor 2): marker via orthology, IEA based on Csf2 (Rno)
- DAB2IP (DAB2 interacting protein): marker, IEP PMID:31028191 | implicated, IAGP PMID:20622881; IAGP PMID:28698188
- EHF (ETS homologous factor): implicated via orthology, IEA based on Ehf (Rno)
- ELN (elastin): implicated via orthology, IEA based on Eln (Rno) | implicated, IAGP PMID:15944607
- EZH2 (enhancer of zeste 2 polycomb repressive complex 2 subunit): marker, IEP PMID:31028191
- FASLG (Fas ligand): marker via orthology, IEA based on Faslg (Rno)
- FOLH1 (folate hydrolase 1): implicated, IAGP PMID:18635682
- FTO (FTO alpha-ketoglutarate dependent dioxygenase): marker, IEP PMID:32042813
- HLA-DQA1 (major histocompatibility complex, class II, DQ alpha 1): implicated, IAGP PMID:17182961
- HLA-DRB1 (major histocompatibility complex, class II, DR beta 1): implicated, IAGP PMID:16879749
- HMOX1 (heme oxygenase 1): implicated, IAGP PMID:12182912
- IFNG (interferon gamma): marker via orthology, IEA based on Ifng (Rno)
- IL10 (interleukin 10): marker via orthology, IEA based on Il10 (Rno)
- IL1B (interleukin 1 beta): marker via orthology, IEA based on Il1b (Rno)
- ITGAM (integrin subunit alpha M): marker, IEP PMID:33749307
- ITGAV (integrin subunit alpha V): implicated, IDA PMID:16809548
- KNG1 (kininogen 1): implicated via orthology, IEA based on Kng1 (Rno)
- LOX (lysyl oxidase): implicated via orthology, IEA based on Lox (Rno)
- MAPK8 (mitogen-activated protein kinase 8): implicated, IDA PMID:16311603
- MIR363 (microRNA 363): marker, IEP PMID:31028191
- MMP1 (matrix metallopeptidase 1): implicated, IDA PMID:16293969
- MMP12 (matrix metallopeptidase 12): implicated, IDA PMID:16115023
- MMP13 (matrix metallopeptidase 13): implicated, IDA PMID:15156361
- MMP14 (matrix metallopeptidase 14): marker via orthology, IEA based on Mmp14 (Rno) | marker, IEP PMID:11877705
- MMP2 (matrix metallopeptidase 2): marker via orthology, IEA based on Mmp2 (Rno) | marker, IEP PMID:11457749
- MMP3 (matrix metallopeptidase 3): marker via orthology, IEA based on Mmp3 (Rno)
- MMP8 (matrix metallopeptidase 8): marker, IEP PMID:16432074
- MMP9 (matrix metallopeptidase 9): marker, IEP PMID:16432074 | implicated via orthology, IEA based on Mmp9 (Rno)
- MTHFD1 (methylenetetrahydrofolate dehydrogenase, cyclohydrolase and formyltetrahydrofolate synthetase 1): implicated, IAGP PMID:18635682
- MTHFR (methylenetetrahydrofolate reductase): implicated, IAGP PMID:17398378
- MTR (5-methyltetrahydrofolate-homocysteine methyltransferase): implicated, IAGP PMID:18635682
- MTRR (5-methyltetrahydrofolate-homocysteine methyltransferase reductase): implicated, IAGP PMID:18635682
- MYH11 (myosin heavy chain 11): marker, IEP PMID:30004237
- NNMT (nicotinamide N-methyltransferase): implicated, IAGP PMID:18635682
- NOS2 (nitric oxide synthase 2): marker via orthology, IEA based on Nos2 (Rno)
- NR1H3 (nuclear receptor subfamily 1 group H member 3): marker, IEP PMID:16311343
- P2RY12 (purinergic receptor P2Y12): implicated via orthology, IEA based on P2ry12 (Rno)
- PLA2G7 (phospholipase A2 group VII): implicated, IAGP PMID:11807372
- PON1 (paraoxonase 1): implicated, IAGP PMID:18635682
- POSTN (periostin): marker, IEP PMID:24260297
- SELL (selectin L): marker via orthology, IEA based on Sell (Rno)
- SERPINE1 (serpin family E member 1): implicated via orthology, IEA based on Serpine1 (Rno)
- SLC19A1 (solute carrier family 19 member 1): implicated, IAGP PMID:18635682
- SOD2 (superoxide dismutase 2): marker via orthology, IEA based on Sod2 (Rno)
- SORT1 (sortilin 1): implicated, IAGP PMID:28698188
- TIMP4 (TIMP metallopeptidase inhibitor 4): marker via orthology, IEA based on Timp4 (Rno)
- TYMS (thymidylate synthetase): implicated, IAGP PMID:18635682

Shown not to apply (3):
- MMP12 : not implicated, IAGP PMID:16082623
- MMP13 : not implicated, IAGP PMID:15944607
- MMP2 : not implicated, IAGP PMID:16458924

Identifier: DOID:7693
Synonyms: AAA
Parent terms: is a aortic aneurysm
